Relations of Homo sapiens CEP63 in curated interaction databases, through Pathway Commons

CEP63 interacts with ACTBL2 (IntAct) [PMID 35709258]; ACTN4 (IntAct) [PMID 35709258]; ACTR2 (IntAct) [PMID 35709258]; AKAP9 (IntAct) [PMID 35709258]; AKNA (IntAct) [PMID 35709258]; ALDH16A1 (IntAct) [PMID 35709258]; ALMS1 (IntAct/BioGRID) [PMID 24613305, 35709258]; ALOX5 (IntAct/BioGRID) [PMID 25416956, 25910212, 31515488, 32296183]; ALYREF (IntAct) [PMID 35709258]; AMPH (IntAct) [PMID 31413325]; ANGPT4 (BioGRID) [PMID 33961781]; ANKRD26 (IntAct) [PMID 35709258]; AP2B1 (IntAct) [PMID 35709258]; AP2M1 (IntAct/BioGRID) [PMID 30021884]; ARF4 (IntAct) [PMID 35709258]; ARFIP2 (IntAct/BioGRID) [PMID 25416956, 31413325]; ARNT2 (IntAct/BioGRID) [PMID 24722188]; ARRB2 (IntAct) [PMID 35709258]; ATAT1 (IntAct) [PMID 35709258]; ATG16L1 (BioGRID) [PMID 37689310]; ATXN2L (IntAct) [PMID 35709258]; AZGP1 (IntAct) [PMID 35709258]; BASP1 (IntAct) [PMID 35709258]; BCLAF1 (IntAct) [PMID 35709258]; BFSP1 (BioGRID) [PMID 33961781].
CEP63 interacts with BFSP2 (IntAct/BioGRID) [PMID 32296183]; BRPF1 (IntAct/BioGRID) [PMID 32296183]; C2CD3 (IntAct/BioGRID) [PMID 24613305, 35709258]; CALM2 (IntAct) [PMID 35709258]; CAMKK2 (IntAct/BioGRID) [PMID 17043677, 31413325]; CAPN7 (IntAct/BioGRID) [PMID 32296183]; CAPRIN1 (IntAct) [PMID 35709258]; CAPZA1 (IntAct) [PMID 35709258]; CAPZA2 (IntAct) [PMID 35709258]; CAPZB (IntAct) [PMID 35709258]; CARMIL1 (IntAct) [PMID 35709258]; CCDC138 (IntAct/BioGRID) [PMID 24613305, 26638075]; CCDC14 (IntAct/DIP/BioGRID) [PMID 17043677, 24613305, 26297806, 26638075, 31413325, 32296183 and 1 more]; CCDC18 (IntAct/BioGRID) [PMID 26638075]; CCDC187 (BioGRID) [PMID 32296183]; CCDC22 (IntAct/BioGRID) [PMID 26638075]; CCDC66 (IntAct/BioGRID) [PMID 26638075]; CCDC77 (IntAct/BioGRID) [PMID 26638075, 35709258]; CCDC85C (IntAct/BioGRID) [PMID 26638075]; CCDC88A (IntAct) [PMID 35709258]; CCHCR1 (IntAct/BioGRID) [PMID 32296183]; CCNI (IntAct/BioGRID) [PMID 17043677, 31413325]; CCNT1 (IntAct) [PMID 35709258]; CCSAP (IntAct) [PMID 35709258]; CCT3 (IntAct) [PMID 35709258].
CEP63 interacts with CCT4 (IntAct) [PMID 35709258]; CCT5 (IntAct) [PMID 35709258]; CCT6A (IntAct) [PMID 35709258]; CDC16 (IntAct) [PMID 35709258]; CDK1 (BioGRID) [PMID 21406398]; CDK5RAP2 (IntAct/DIP) [PMID 26297806, 35709258]; CDK9 (IntAct) [PMID 35709258]; CENPF (IntAct) [PMID 35709258]; CEP120 (IntAct) [PMID 35709258]; CEP128 (IntAct/BioGRID) [PMID 24613305, 26638075, 35709258]; CEP131 (IntAct/BioGRID) [PMID 24613305, 26638075]; CEP135 (IntAct/BioGRID) [PMID 34079125, 35709258]; CEP152 (IntAct/DIP/BioGRID) [PMID 24613305, 26297806, 26638075, 33961781]; CEP164 (IntAct) [PMID 35709258]; CEP170 (IntAct/DIP) [PMID 26297806, 35709258]; CEP192 (IntAct/BioGRID) [PMID 24613305, 26638075, 35709258]; CEP20 (IntAct/BioGRID) [PMID 26638075]; CEP250 (IntAct) [PMID 35709258]; CEP295 (IntAct) [PMID 35709258]; CEP350 (IntAct/BioGRID) [PMID 24613305, 26638075, 35709258]; CEP41 (IntAct) [PMID 35709258]; CEP43 (IntAct/BioGRID) [PMID 26638075, 35709258]; CEP44 (IntAct/BioGRID) [PMID 26638075]; CEP55 (IntAct/BioGRID) [PMID 26638075]; CEP57 (IntAct/BioGRID) [PMID 24613305, 25416956, 27107012, 32296183, 33961781, 35709258].
CEP63 interacts with CEP57L1 (IntAct/BioGRID) [PMID 25416956]; CEP68 (IntAct) [PMID 35709258]; CEP70 (IntAct) [PMID 35709258]; CEP72 (IntAct/BioGRID) [PMID 26638075]; CEP78 (IntAct) [PMID 35709258]; CEP83 (IntAct) [PMID 35709258]; CEP85 (IntAct/BioGRID) [PMID 24613305, 26638075]; CEP89 (IntAct) [PMID 35709258]; CEP95 (IntAct) [PMID 35709258]; CETN2 (IntAct) [PMID 35709258]; CETN3 (IntAct) [PMID 35709258]; CHTOP (IntAct) [PMID 35709258]; CIBAR1 (IntAct) [PMID 35709258]; CIT (IntAct) [PMID 35709258]; CLU (IntAct) [PMID 31413325]; CNTRL (IntAct) [PMID 35709258]; CNTROB (IntAct) [PMID 35709258]; CORO1C (IntAct) [PMID 35709258]; CORO2B (IntAct) [PMID 35709258]; CROCC (IntAct) [PMID 35709258]; CSNK2A2 (BioGRID) [PMID 35271311]; CSPP1 (IntAct/BioGRID) [PMID 24613305, 26638075]; CTNNA2 (IntAct) [PMID 35709258]; CTNNB1 (IntAct) [PMID 35709258]; CTNND1 (IntAct) [PMID 35709258].
CEP63 interacts with CWF19L2 (IntAct/BioGRID) [PMID 32296183]; CYFIP1 (IntAct) [PMID 35709258]; DAPK3 (IntAct) [PMID 35709258]; DAXX (IntAct/BioGRID) [PMID 32296183]; DBT (IntAct) [PMID 35709258]; DCD (IntAct) [PMID 35709258]; DCLK1 (IntAct) [PMID 35709258]; DCTN1 (IntAct) [PMID 35709258]; DCTN2 (IntAct/DIP) [PMID 26297806]; DCX (IntAct) [PMID 35709258]; DDX1 (IntAct) [PMID 35709258]; DDX17 (IntAct) [PMID 35709258]; DDX21 (IntAct) [PMID 35709258]; DDX5 (IntAct) [PMID 35709258]; DDX6 (IntAct) [PMID 35709258]; DERA (IntAct) [PMID 35709258]; DEUP1 (BioGRID) [PMID 24613305]; DHX15 (IntAct) [PMID 35709258]; DHX30 (IntAct) [PMID 35709258]; DHX9 (IntAct) [PMID 35709258]; DISC1 (IntAct/BioGRID) [PMID 12812986, 17043677, 31413325]; DKC1 (IntAct/BioGRID) [PMID 35709258, 35989368]; DLG5 (IntAct) [PMID 31413325, 35709258]; DPYSL5 (IntAct) [PMID 35709258]; DSCAM (IntAct) [PMID 35914814].
CEP63 interacts with DST (IntAct/BioGRID) [PMID 17043677, 31413325, 35709258]; DTNB (IntAct/BioGRID) [PMID 21516116, 25416956, 31515488, 32296183]; DTX4 (BioGRID) [PMID 35793002]; DYNC1H1 (IntAct) [PMID 35709258]; DYNC1LI1 (BioGRID) [PMID 35989368]; DYNLL2 (IntAct) [PMID 35709258]; DZIP1 (IntAct) [PMID 35709258]; DZIP3 (IntAct/BioGRID) [PMID 25416956]; ECD (IntAct/BioGRID) [PMID 26638075]; EDC3 (IntAct) [PMID 35709258]; EEF1G (IntAct) [PMID 35709258]; EEF2 (IntAct) [PMID 35709258]; EFTUD2 (IntAct) [PMID 35709258]; EIF3A (IntAct) [PMID 35709258]; EIF4A3 (IntAct) [PMID 35709258]; ELAVL1 (IntAct) [PMID 35709258]; ELAVL2 (IntAct) [PMID 35709258]; ELAVL3 (IntAct) [PMID 35709258]; ELAVL4 (IntAct) [PMID 35709258]; EPC1 (IntAct) [PMID 31413325]; EPC2 (IntAct) [PMID 31413325]; EPRS1 (IntAct) [PMID 35709258]; EPS15L1 (BioGRID) [PMID 33961781]; ERH (IntAct) [PMID 35709258]; EXOC4 (IntAct/BioGRID) [PMID 17043677, 31413325].
CEP63 interacts with EZH2 (IntAct/BioGRID) [PMID 25416956, 31515488]; FAM161A (IntAct/BioGRID) [PMID 25416956, 32296183]; FAM184A (IntAct) [PMID 31413325]; FAM76B (IntAct) [PMID 35709258]; FAM8A1 (IntAct) [PMID 35709258]; FARSB (IntAct) [PMID 35709258]; FASN (IntAct) [PMID 35709258]; FBF1 (IntAct/BioGRID) [PMID 25416956]; FBL (IntAct) [PMID 35709258]; FBLL1 (IntAct) [PMID 35709258]; FEM1C (IntAct/BioGRID) [PMID 32296183]; FIP1L1 (IntAct) [PMID 35709258]; FLNA (IntAct) [PMID 35709258]; FMR1 (IntAct/BioGRID) [PMID 35709258, 35989368]; FXR1 (IntAct/DIP/BioGRID) [PMID 26297806, 35709258, 35989368]; FXR2 (IntAct) [PMID 35709258]; G3BP2 (IntAct) [PMID 35709258]; GGH (IntAct) [PMID 35709258]; GNAI2 (IntAct) [PMID 35709258]; GNAO1 (IntAct) [PMID 35709258]; GOLGA3 (IntAct) [PMID 35709258]; GPHN (IntAct) [PMID 35709258]; GPS1 (IntAct) [PMID 31413325]; GPS2 (IntAct) [PMID 31413325]; GRIPAP1 (IntAct) [PMID 35709258].
CEP63 interacts with GSDME (BioGRID) [PMID 33961781]; GSE1 (IntAct/BioGRID) [PMID 17043677, 31413325]; H1-10 (IntAct) [PMID 35709258]; H1-2 (IntAct) [PMID 35709258]; H1-5 (IntAct) [PMID 35709258]; HAUS1 (IntAct/BioGRID) [PMID 25416956, 26638075]; HAUS3 (IntAct/BioGRID) [PMID 26638075]; HAUS4 (IntAct/BioGRID) [PMID 26638075]; HAUS5 (IntAct/BioGRID) [PMID 26638075]; HAUS6 (IntAct/BioGRID) [PMID 26638075]; HAUS7 (IntAct/BioGRID) [PMID 26638075]; HAUS8 (IntAct/BioGRID) [PMID 26638075]; HDAC2 (IntAct) [PMID 35709258]; HEXIM1 (IntAct) [PMID 35709258]; HGS (IntAct/BioGRID) [PMID 26871637, 32296183]; HNRNPA0 (IntAct) [PMID 35709258]; HNRNPA3 (IntAct) [PMID 35709258]; HNRNPD (IntAct) [PMID 35709258]; HNRNPL (IntAct) [PMID 35709258]; HNRNPM (IntAct) [PMID 35709258]; HNRNPR (IntAct) [PMID 35709258]; HNRNPU (IntAct) [PMID 35709258]; HNRNPUL1 (IntAct) [PMID 35709258]; HOOK3 (IntAct/BioGRID) [PMID 26638075]; HP1BP3 (IntAct) [PMID 35709258].
CEP63 interacts with HSBP1 (IntAct) [PMID 35709258]; HSF1 (IntAct) [PMID 31413325]; HSP90B1 (IntAct) [PMID 35709258]; HSPA9 (IntAct) [PMID 35709258]; HSPD1 (IntAct) [PMID 35709258]; HTT (IntAct) [PMID 17500595, 32814053]; IARS1 (IntAct) [PMID 35709258]; IFT74 (IntAct/BioGRID) [PMID 26638075]; IFT81 (IntAct/BioGRID) [PMID 26638075]; IGF2BP1 (IntAct) [PMID 35709258]; IGF2BP2 (IntAct) [PMID 35709258]; IGF2BP3 (IntAct) [PMID 35709258]; ILF3 (IntAct) [PMID 35709258]; INA (IntAct) [PMID 35709258]; INTS6L (IntAct/BioGRID) [PMID 17043677, 31413325]; IRAK1BP1 (IntAct) [PMID 35709258]; JAKMIP2 (IntAct) [PMID 35709258]; JMY (IntAct) [PMID 31413325]; JUP (IntAct) [PMID 35709258]; KANK2 (IntAct/BioGRID) [PMID 32296183]; KANSL2 (IntAct) [PMID 31413325]; KEAP1 (IntAct) [PMID 35709258]; KHDRBS1 (IntAct) [PMID 35709258]; KIAA0586 (IntAct) [PMID 35709258]; KIAA0753 (IntAct/DIP/BioGRID) [PMID 24613305, 26297806, 26638075, 35709258].
CEP63 interacts with KIAA1671 (IntAct/BioGRID) [PMID 26638075]; KIF14 (IntAct/BioGRID) [PMID 26638075]; KIF23 (DIP) [PMID 26297806]; KIF5B (IntAct) [PMID 35709258]; KIF5C (IntAct) [PMID 35709258]; KIF7 (IntAct/BioGRID) [PMID 24613305, 26638075, 35709258]; KLC1 (IntAct) [PMID 35709258]; KPNB1 (IntAct) [PMID 35709258]; KRT18 (BioGRID) [PMID 34079125]; KRT19 (BioGRID) [PMID 34079125]; KRT222 (BioGRID) [PMID 33961781]; KRT31 (BioGRID) [PMID 33961781]; KRT37 (BioGRID) [PMID 33961781]; KRT38 (BioGRID) [PMID 33961781]; KRT40 (BioGRID) [PMID 33961781]; KTN1 (IntAct) [PMID 35709258]; KXD1 (IntAct/BioGRID/HPRD) [PMID 16189514, 33961781]; LARP1 (IntAct) [PMID 35709258]; LARP7 (IntAct) [PMID 35709258]; LRRC49 (IntAct/BioGRID) [PMID 26638075]; LSM12 (IntAct) [PMID 35709258]; LUC7L3 (IntAct) [PMID 35709258]; LUZP1 (IntAct/BioGRID) [PMID 26638075]; LZTS2 (BioGRID) [PMID 24613305]; MACF1 (IntAct/BioGRID) [PMID 17043677, 31413325, 35709258].
CEP63 interacts with MAP7D1 (IntAct) [PMID 35709258]; MAPK8IP3 (IntAct) [PMID 35709258]; MATR3 (IntAct) [PMID 35709258]; MBIP (IntAct/BioGRID/HPRD) [PMID 16189514]; MDM1 (IntAct) [PMID 35709258]; MED4 (IntAct/BioGRID) [PMID 26638075]; MEST (IntAct) [PMID 35709258]; MIB1 (BioGRID) [PMID 31462741]; MNS1 (IntAct/BioGRID) [PMID 32296183]; MOV10 (IntAct) [PMID 35709258]; MPHOSPH9 (IntAct/BioGRID) [PMID 26638075]; MPRIP (IntAct) [PMID 35709258]; MRTFA (IntAct/BioGRID) [PMID 26638075]; MSH2 (IntAct) [PMID 35709258]; MSI1 (IntAct) [PMID 35709258]; MTCL3 (IntAct) [PMID 35709258]; MTREX (IntAct) [PMID 35709258]; MYCBP2 (IntAct) [PMID 35709258]; MYEF2 (IntAct) [PMID 35709258]; MYH10 (IntAct) [PMID 35709258]; MYH9 (IntAct) [PMID 35709258]; MYL6 (IntAct) [PMID 35709258]; MYL6B (IntAct) [PMID 35709258]; MYO18A (IntAct) [PMID 35709258]; MYO1B (IntAct) [PMID 35709258].
CEP63 interacts with MYO5A (IntAct) [PMID 35709258]; MYO6 (IntAct) [PMID 35709258]; N4BP2 (IntAct) [PMID 35709258]; NAP1L1 (IntAct) [PMID 35709258]; NCBP1 (IntAct) [PMID 35709258]; NCKAP5L (IntAct/BioGRID) [PMID 26638075]; NCOR1 (IntAct) [PMID 31413325]; NCOR2 (IntAct/BioGRID) [PMID 17043677, 31413325]; NDC80 (IntAct/BioGRID) [PMID 32296183, 34079125]; NDEL1 (IntAct/BioGRID) [PMID 17043677, 31413325]; NEFL (IntAct) [PMID 35709258]; NEFM (IntAct) [PMID 35709258]; NES (IntAct) [PMID 35709258]; NFE2L1 (IntAct) [PMID 31413325]; NIN (IntAct/BioGRID) [PMID 24613305, 35709258]; NIPBL (IntAct) [PMID 31413325]; NME7 (IntAct/BioGRID) [PMID 26638075, 35709258]; NOP56 (IntAct/BioGRID) [PMID 35709258, 35989368]; NOP58 (IntAct/BioGRID) [PMID 35709258, 35989368]; NPM1 (IntAct/BioGRID) [PMID 30021884, 35709258]; NUFIP2 (IntAct) [PMID 35709258]; NXT2 (IntAct/BioGRID) [PMID 25416956]; ODF2 (IntAct) [PMID 35709258]; OFD1 (IntAct/BioGRID) [PMID 24613305, 26638075, 35709258]; PABPC4 (IntAct) [PMID 35709258].
CEP63 interacts with PABPN1 (IntAct) [PMID 35709258]; PCBP2 (IntAct) [PMID 35709258]; PCM1 (IntAct/DIP/BioGRID) [PMID 26297806, 26638075, 31413325, 34079125]; PCNT (IntAct/BioGRID) [PMID 24613305, 35709258]; PCNX4 (IntAct/BioGRID) [PMID 17043677, 31413325]; PDCD7 (IntAct) [PMID 31413325]; PDE4DIP (IntAct) [PMID 35709258]; PEX14 (BioGRID) [PMID 34079125]; PGAM5 (IntAct) [PMID 35709258]; PGK1 (IntAct) [PMID 35709258]; PHB1 (IntAct) [PMID 35709258]; PHF21A (IntAct) [PMID 31413325]; PIBF1 (IntAct/DIP/BioGRID) [PMID 24613305, 26297806, 26638075, 32296183, 35709258]; PIP (IntAct) [PMID 35709258]; PITPNA (IntAct) [PMID 31413325]; PLEC (IntAct) [PMID 35709258]; PLEKHA7 (IntAct) [PMID 35709258]; PLK4 (BioGRID) [PMID 24613305, 27872092]; POC1B (IntAct) [PMID 35709258]; POC5 (IntAct) [PMID 35709258]; POLR3C (IntAct/BioGRID) [PMID 25416956, 32296183]; PPIA (IntAct) [PMID 35709258]; PPM1H (IntAct) [PMID 35709258]; PPP1CB (IntAct) [PMID 35709258]; PPP1CC (IntAct) [PMID 35709258].
CEP63 interacts with PPP1R10 (IntAct) [PMID 35709258]; PPP1R12A (IntAct) [PMID 35709258]; PPP1R13B (IntAct/BioGRID) [PMID 17043677, 31413325]; PPP1R9A (IntAct) [PMID 35709258]; PPP1R9B (IntAct) [PMID 35709258]; PPP2R1A (IntAct) [PMID 35709258]; PPP2R3C (IntAct) [PMID 35709258]; PPP2R5E (IntAct) [PMID 35709258]; PPP4R1 (IntAct/BioGRID) [PMID 17043677, 31413325]; PRDX2 (IntAct) [PMID 35709258]; PRDX6 (IntAct) [PMID 35709258]; PRKACA (IntAct) [PMID 35709258]; PRKACB (IntAct) [PMID 35709258]; PRKAR2A (IntAct) [PMID 35709258]; PRKAR2B (IntAct) [PMID 31413325, 35709258]; PRKRA (IntAct) [PMID 35709258]; PRRC2C (IntAct) [PMID 35709258]; PSMC3 (IntAct) [PMID 35709258]; PSMC6 (IntAct) [PMID 35709258]; PSMD11 (IntAct) [PMID 35709258]; PSMD2 (IntAct) [PMID 35709258]; PSMD3 (IntAct) [PMID 35709258]; PUF60 (IntAct) [PMID 35709258]; RAB10 (IntAct) [PMID 35709258]; RAI14 (IntAct) [PMID 35709258].
CEP63 interacts with RALGAPA1 (IntAct/BioGRID) [PMID 26638075]; RALY (IntAct) [PMID 35709258]; RANBP1 (IntAct) [PMID 35709258]; RANBP2 (IntAct) [PMID 35709258]; RARA (BioGRID) [PMID 30021884]; RARS1 (IntAct) [PMID 35709258]; RBM15 (BioGRID) [PMID 26638075]; RBM39 (IntAct) [PMID 35709258]; RBM8A (IntAct) [PMID 35709258]; RCN2 (IntAct) [PMID 35709258]; RCOR3 (IntAct/BioGRID) [PMID 32296183]; RET (BioGRID) [PMID 26638075, 34079125]; RGPD1 (IntAct/BioGRID) [PMID 26638075]; RGPD2 (BioGRID) [PMID 26638075]; RGPD3 (IntAct/BioGRID) [PMID 26638075]; RIGI (BioGRID) [PMID 32513696]; RNPS1 (IntAct) [PMID 35709258]; ROGDI (IntAct/BioGRID) [PMID 32296183]; RPL10A (IntAct) [PMID 35709258]; RPL11 (IntAct) [PMID 35709258]; RPL12 (IntAct) [PMID 35709258]; RPL13 (IntAct) [PMID 35709258]; RPL13A (IntAct) [PMID 35709258]; RPL14 (IntAct) [PMID 35709258]; RPL15 (IntAct) [PMID 35709258].
CEP63 interacts with RPL17 (IntAct) [PMID 35709258]; RPL18 (IntAct) [PMID 35709258]; RPL18A (IntAct) [PMID 35709258]; RPL21 (IntAct) [PMID 35709258]; RPL23A (IntAct) [PMID 35709258]; RPL24 (IntAct) [PMID 35709258]; RPL27 (IntAct) [PMID 35709258]; RPL27A (IntAct) [PMID 35709258]; RPL28 (IntAct) [PMID 35709258]; RPL29 (IntAct) [PMID 35709258]; RPL30 (IntAct) [PMID 35709258]; RPL31 (IntAct) [PMID 35709258]; RPL32 (IntAct) [PMID 35709258]; RPL34 (IntAct) [PMID 35709258]; RPL35A (IntAct) [PMID 35709258]; RPL36 (IntAct) [PMID 35709258]; RPL4 (IntAct) [PMID 35709258]; RPL5 (IntAct) [PMID 35709258]; RPL6 (IntAct) [PMID 35709258]; RPL7 (IntAct) [PMID 35709258]; RPL7A (IntAct) [PMID 35709258]; RPL8 (IntAct) [PMID 35709258]; RPL9 (IntAct) [PMID 35709258]; RPL9P7 (IntAct) [PMID 35709258]; RPL9P8 (IntAct) [PMID 35709258].
CEP63 interacts with RPLP1 (IntAct) [PMID 35709258]; RPLP2 (IntAct) [PMID 35709258]; RPS11 (IntAct) [PMID 35709258]; RPS12 (IntAct) [PMID 35709258]; RPS13 (IntAct) [PMID 35709258]; RPS14 (IntAct) [PMID 35709258]; RPS2 (IntAct) [PMID 35709258]; RPS20 (IntAct) [PMID 35709258]; RPS23 (IntAct) [PMID 35709258]; RPS24 (IntAct) [PMID 35709258]; RPS25 (IntAct) [PMID 35709258]; RPS3A (IntAct) [PMID 35709258]; RPS6 (IntAct) [PMID 35709258]; RPS7 (IntAct) [PMID 35709258]; RPS8 (IntAct) [PMID 35709258]; RPS9 (IntAct) [PMID 35709258]; RRP1B (IntAct) [PMID 35709258]; RTN1 (IntAct) [PMID 35709258]; RTN4 (IntAct) [PMID 35709258]; RUFY3 (IntAct) [PMID 35709258]; RUVBL1 (IntAct) [PMID 35709258]; RUVBL2 (IntAct) [PMID 35709258]; SASS6 (BioGRID) [PMID 34079125]; SCLT1 (IntAct) [PMID 35709258]; SCP2 (IntAct) [PMID 35709258].
CEP63 interacts with SDCCAG8 (IntAct) [PMID 35709258]; SEPTIN11 (IntAct) [PMID 35709258]; SEPTIN2 (IntAct) [PMID 35709258]; SF3A3 (IntAct) [PMID 35709258]; SIPA1L1 (BioGRID) [PMID 24613305]; SMARCC2 (IntAct) [PMID 35709258]; SMARCE1 (IntAct/BioGRID) [PMID 21516116, 25416956, 32296183]; SMC3 (IntAct/BioGRID) [PMID 17043677, 31413325]; SNRNP70 (IntAct/BioGRID) [PMID 17043677, 31413325, 35709258]; SNRPA1 (IntAct) [PMID 35709258]; SNRPD1 (IntAct) [PMID 35709258]; SNRPD2 (IntAct) [PMID 35709258]; SORBS1 (IntAct) [PMID 35709258]; SORBS2 (IntAct) [PMID 35709258]; SPATA24 (IntAct/BioGRID) [PMID 26638075]; SPECC1L (IntAct) [PMID 35709258]; SPICE1 (IntAct/BioGRID) [PMID 24613305, 35709258]; SPTAN1 (IntAct/BioGRID) [PMID 17043677, 31413325, 35709258]; SPTBN1 (IntAct/BioGRID) [PMID 17043677, 31413325, 35709258]; SPTBN2 (IntAct) [PMID 35709258]; SQSTM1 (IntAct) [PMID 35709258]; SRP14 (IntAct) [PMID 35709258]; SRPK1 (IntAct) [PMID 35709258]; SRSF1 (IntAct) [PMID 35709258]; SRSF3 (IntAct) [PMID 35709258].
CEP63 interacts with SRSF7 (IntAct) [PMID 35709258]; SSB (IntAct) [PMID 35709258]; SSX2IP (IntAct/BioGRID) [PMID 26638075]; SSX3 (IntAct/BioGRID) [PMID 25416956, 31515488]; STAU1 (IntAct) [PMID 35709258]; STAU2 (IntAct) [PMID 35709258]; SUGP2 (IntAct) [PMID 35709258]; SUN2 (IntAct) [PMID 35709258]; SYNCRIP (IntAct) [PMID 35709258]; SYNE1 (IntAct/BioGRID) [PMID 17043677, 31413325]; SYNE2 (IntAct/BioGRID) [PMID 17043677, 31413325]; SYNE3 (BioGRID) [PMID 34079125]; SYT17 (IntAct/BioGRID) [PMID 25416956]; SYVN1 (IntAct) [PMID 35709258]; TAF15 (BioGRID) [PMID 35989368]; TANK (IntAct/BioGRID) [PMID 25416956, 26638075]; TBC1D15 (IntAct/BioGRID) [PMID 21516116, 25416956, 26638075, 32296183]; TBC1D22B (IntAct/BioGRID) [PMID 32296183]; TBC1D31 (IntAct/BioGRID) [PMID 26638075, 35709258]; TBCK (IntAct/BioGRID) [PMID 32707033]; TBK1 (IntAct/BioGRID) [PMID 26638075, 35793002]; TCHP (IntAct/BioGRID) [PMID 26638075, 35709258]; TCP1 (IntAct) [PMID 35709258]; TEX9 (IntAct/BioGRID) [PMID 26638075]; THOC2 (IntAct) [PMID 31413325].
CEP63 interacts with THRAP3 (IntAct) [PMID 35709258]; TJP1 (IntAct) [PMID 35709258]; TMOD2 (IntAct) [PMID 35709258]; TNIK (BioGRID) [PMID 24613305]; TNRC6B (IntAct/BioGRID) [PMID 26638075, 29395067]; TOP1 (IntAct) [PMID 35709258]; TOX4 (IntAct) [PMID 35709258]; TPM3 (IntAct) [PMID 35709258]; TPM4 (IntAct) [PMID 35709258]; TRA2B (IntAct) [PMID 35709258]; TRIM21 (IntAct) [PMID 31413325, 35709258]; TRIM24 (IntAct) [PMID 31413325]; TRIM27 (IntAct) [PMID 35709258]; TRIM28 (IntAct) [PMID 35709258]; TRIM37 (IntAct/BioGRID) [PMID 26638075]; TRIM71 (IntAct) [PMID 35709258]; TRMT1L (IntAct) [PMID 35709258]; TSG101 (IntAct/BioGRID) [PMID 32296183]; TSGA10IP (IntAct/BioGRID) [PMID 32296183]; TSHZ3 (IntAct/BioGRID) [PMID 25416956]; TSN (IntAct) [PMID 35709258]; TTK (IntAct/BioGRID) [PMID 26638075]; TUBB4A (IntAct) [PMID 35709258]; TUBG1 (DIP) [PMID 26297806]; TXLNA (IntAct/BioGRID) [PMID 25416956, 26638075].
CEP63 interacts with TXLNB (IntAct/BioGRID) [PMID 25416956, 28514442, 32296183, 33961781]; TXLNG (IntAct/BioGRID) [PMID 26638075, 33961781]; U2AF2 (IntAct) [PMID 35709258]; UPF1 (IntAct) [PMID 35709258]; USHBP1 (IntAct/BioGRID/HPRD) [PMID 16189514, 32296183]; USO1 (IntAct) [PMID 35709258]; USP2 (IntAct/BioGRID) [PMID 32296183]; USP36 (BioGRID) [PMID 35989368]; USP48 (IntAct) [PMID 31413325]; USP5 (IntAct) [PMID 35709258]; VPS33A (BioGRID) [PMID 29778605]; VPS35 (IntAct) [PMID 24980502]; WDR1 (IntAct) [PMID 35709258]; WDR62 (IntAct/DIP) [PMID 26297806]; WDR82 (IntAct) [PMID 35709258]; WHAMMP3 (BioGRID) [PMID 33961781]; WRAP73 (IntAct/BioGRID) [PMID 26638075, 35709258]; XRCC5 (IntAct) [PMID 35709258]; XRCC6 (IntAct) [PMID 35709258]; YBX1 (IntAct) [PMID 35709258]; YBX3 (IntAct) [PMID 35709258]; YWHAB (IntAct) [PMID 35709258]; YWHAQ (IntAct) [PMID 35709258]; YWHAZ (IntAct) [PMID 35709258]; YY1 (IntAct) [PMID 35709258].
CEP63 interacts with ZBTB9 (IntAct) [PMID 35709258]; ZC2HC1A (IntAct) [PMID 35709258]; ZC3H10 (IntAct) [PMID 35709258]; ZC3H11A (IntAct) [PMID 35709258]; ZCCHC10 (IntAct/BioGRID) [PMID 25416956]; ZCCHC3 (IntAct) [PMID 35709258]; ZNF148 (IntAct/BioGRID) [PMID 32296183]; ZNF250 (IntAct/BioGRID) [PMID 32296183]; ZNF318 (IntAct) [PMID 35709258]; ZNF774 (IntAct/BioGRID) [PMID 32296183].